# cellular response to light stimulus (GO:0071482)

Organism: Danio rerio
Source: FishEnrichr library GO Biological Process 2018
Set type: genes annotated to a Gene Ontology biological process

Genes (45):
- aurkb (aurora kinase B)
- cops9 (COP9 signalosome subunit 9)
- gpr88 (G protein-coupled receptor 88)
- ift88 (intraflagellar transport 88 homolog)
- LOC101886918 (5-hydroxytryptamine receptor 1D)
- mapk14a (mitogen-activated protein kinase 14a)
- mapk14b (mitogen-activated protein kinase 14b)
- mettl3 (methyltransferase like 3)
- opn1lw1 (opsin 1 (cone pigments), long-wave-sensitive, 1)
- opn1lw2 (opsin 1 (cone pigments), long-wave-sensitive, 2)
- opn1mw1 (opsin 1 (cone pigments), medium-wave-sensitive, 1)
- opn1mw2 (opsin 1 (cone pigments), medium-wave-sensitive, 2)
- opn1mw3 (opsin 1 (cone pigments), medium-wave-sensitive, 3)
- opn1mw4 (opsin 1 (cone pigments), medium-wave-sensitive, 4)
- opn1sw1 (opsin 1 (cone pigments), short-wave-sensitive 1)
- opn1sw2 (opsin 1 (cone pigments), short-wave-sensitive 2)
- opn3 (opsin 3)
- opn4
- opn4a (opsin 4a (melanopsin))
- opn4b (opsin 4b)
- opn4xa (opsin 4xa)
- opn4xb (opsin 4xb)
- opn5 (opsin 5)
- opn6a (opsin 6, group member a)
- opn6b (opsin 6, group member b)
- opn7a (opsin 7, group member a)
- opn7c (opsin 7, group member c)
- opn7d (opsin 7, group member d)
- opn8b (opsin 8, group member b)
- opn8c (opsin 8, group member c)
- opn9 (opsin 9)
- parapinopsinb (parapinopsin b)
- rgra (retinal G protein coupled receptor a)
- rho (rhodopsin)
- rhol (rhodopsin, like)
- rrh (retinal pigment epithelium-derived rhodopsin homolog)
- si:dkey-9i23
- tefa (TEF transcription factor, PAR bZIP family member a)
- tefb (TEF transcription factor, PAR bZIP family member b)
- tmtops2b (teleost multiple tissue opsin 2b)
- tmtops3a (teleost multiple tissue opsin 3a)
- tmtops3b (teleost multiple tissue opsin 3b)
- tmtopsb (teleost multiple tissue opsin b)
- valopa (vertebrate ancient long opsin a)
- valopb (vertebrate ancient long opsin b)
